# ZNF582 (zinc finger protein 582)

Organism: Homo sapiens
Source: ChEA3 tissue library, lymphatic
Content: genes co-expressed with the factor in samples of this tissue

Co-expressed genes (300):
ZNF30, ARMC2, TADA1, RP11-108O10.8, BIN2P1, RP11-863K10.4, RP11-813P10.1, ZNF879, PLEKHN1, BTBD8, LDAH, WBP1LP1, LEKR1, IFNL1, TSNAX, ZNF501, MTND6P18, CTD-2275D10.2, RP11-538P18.1, MTCO3P13, PMS2P4, RPS15AP6, CDADC1, PPIAP13, RP11-627K11.1,
RPL21P71, RP5-988G15.1, AC010412.1, AC022405.1, MSX2P1, AE000658.25, EEF1A1P32, RP5-1009N12.1, BX255923.2, ZNF725P, RP11-266L9.4, RP11-278C7.1, RP11-674I16.2, RHOXF2B, EEF1DP1, AC104978.1, KCNIP4, SENP7, EEF1A1P10, RPL18AP8, RP11-190C22.1, OCM, NDUFAF4P1, UBE2FP1, MTMR8,
MTND1P32, RP3-522P13.1, ZNF209P, DUTP6, TMEM218, AL513412.1, RP11-277I20.2, ZFP3, RP11-60C6.5, AL358852.1, IL27RA, RPL15P3, RTKN2, RP11-277I20.3, RP11-40H20.5, TMOD4, RPL23AP46, TOB2P1, ENSAP2, RP11-504P24.5, STAC, TRGV9, AL031664.1, RP11-793K1.1, RP11-640B6.1,
XXYAC-YM21GA2.1, RPSAP12, CTD-2576D5.3, SNAI3, TSEN15P2, RP11-396M11.1, TSSK6, RP11-333A23.2, CNN2P8, ZC2HC1C, Z69890.1, AC013474.4, ZFP28, SUMO1P3, CCT4P2, EID3, OR8A2P, SLC10A7, RP11-209A2.1, CICP18, OVOL3, RP11-336N8.3, NRBF2P3, FARS2, RPL15P1,
EFHC2, RPL36AP29, FSBP, DDX6P2, AC022153.1, RP5-1163L11.2, BROX, GALNTL5, MCTS2, AC021016.7, SLC60A2P1, PPIAP7, RP11-57C19.2, RP11-188I24.1, H1-8, NDRG3, NDUFAF4P4, RP11-51L5.3, AC009945.4, RP11-411B6.6, RP11-330L19.1, LYPD4, SDAD1P1, EEF1A1P2, CEP83,
TPPP2, MTCYBP3, TAF13P2, RP11-195F19.29, OSTCP5, RP3-407E4.4, RP11-572M11.2, RP11-305M3.2, NRBF2P1, AC005758.1, ETF1P1, TMEM14DP, DUXB, ANKRD34C, UBLCP1, ZNF613, RARG, AP000866.1, RNF19BPX, RP11-271K11.5, LIN52, PDE6H, PPIAP24, DPY19L1P2, TTLL10,
OR8B3, SF3A3P2, ZNF847P, TSSK1A, RIOX2, RP11-560G2.2, RP11-204E4.4, RPS27P14, KRT8P50, NF1P5, RPL17P49, AC000367.1, BTF3L4P4, TSPYL4, RP11-313M3.1, RPS3AP46, RP11-569G9.7, UBQLN4P2, AC073055.2, AC013262.1, TMEM242, CTD-2528L19.3, AC107982.4, RP13-347D8.7, TRIM34,
PIGUP1, RP11-613C6.4, RPL7P16, MTCO2P31, GTF2H5, RP11-293I14.2, TRAPPC2P5, RP11-360D2.2, LTA4H, SNRPGP2, FRG2GP, ELOCP2, RP11-972K6.1, UNC93B4, RP11-674I16.1, APOBEC3D, MTND4P14, STK38, OR8B7P, CROT, RP11-232D9.1, CICP23, RP11-444J21.2, ZCCHC10, PHB1P1,
CSPG4P3Y, KRTAP21-4P, CSPG4P4Y, DRC2, PSMC1P12, EXOC8, RP4-612C19.1, OR7E1P, ALKBH1, TUFMP1, PGGT1BP1, LLFOS-48D6.2, PDCL3P6, HNRNPH3P1, RPL5P14, CSF2RBP1, RP11-420A21.1, REXO1L8P, THAP5P1, UBE2N, RP11-156F23.2, AC005336.5, TACC1P1, RPL4P6, NLRP9P1,
KRTAP4-8, ECD, GNGT1, MEIG1, EIF5A2, EEF1A1P14, PPIAL4A, MIXL1, ZBTB16, TDRKH, RP13-228J13.5, L34079.2, RP3-522J7.5, RP11-307L3.2, LARP1BP2, RPL7AP60, NOG, CCDC170, SMPD2, RP11-718M20.5, NUFIP1, RP11-547M24.1, ZNF890P, CD164, KIT,
RP11-2H8.4, UEVLD, OR7M1P, RP11-24B13.2, QRSL1P2, CTD-2290C23.1, ANKDD1B, GJA6P, RP11-603K19.1, RP11-391J13.1, FXYD5, HMGN1P14, ZC3H11B, LCE3D, ETAA1, DUX4L18, OR7E117P, RP11-159H3.1, MED15P6, RPS26P28, COX5AP2, RP11-548K12.6, SLC25A35, RP11-317B3.2, TUBA3GP,
AC006116.27, MYADML, TERF1P5, ING3, RP11-790I12.6, KRT8P37, RP11-208G20.3, AC006033.22, CALHM2, FAM120B, RP11-259P6.3, RP11-262M14.2, RP11-154D6.2, OR1AB1P, YBX1P4, RPS6KA6, UBE2V2P3, EEF1B2P5, CTD-3138B18.4, COP1P1, AC078899.3, ZNF443, ANKRD66, FRG1FP, CCDC172
